Organism: Mus musculus
Source: miEAA, miRPathDB WikiPathways mature

microRNAs (3):
- mmu-miR-29b-3p
- mmu-miR-29a-3p
- mmu-miR-143-5p

microRNA set: Glutathione and one carbon metabolism
